Organism: Caenorhabditis elegans
Source: Alliance of Genome Resources curated wild-type expression

Genes expressed here (1):
- ptr-10 (SSD domain-containing protein): (Nematoda Life Stage, in situ reporter) PMID:18508862

Structure: ADEshL
Anterior deirid sheath
Identifier: WBbt:0004005
Parent terms: is a ADE sheath cell; part of anterior deirid sensillum
